Gene set: adherens junction organization (GO:0034332)
Species: Danio rerio
Database: FishEnrichr library GO Biological Process GeneRIF Predicted zscore
Set type: genes predicted for the term from their co-expression with genes already linked to it

Genes (102):
- actn2b (actinin, alpha 2b)
- adgra2 (adhesion G protein-coupled receptor A2)
- akt2 (AKT serine/threonine kinase 2)
- alcama (activated leukocyte cell adhesion molecule a)
- amotl2a (angiomotin like 2a)
- bmp10 (bone morphogenetic protein 10)
- cav1 (caveolin 1)
- col18a1a (collagen type XVIII alpha 1 chain a)
- col4a5 (collagen type IV alpha 5 chain)
- dtnba (dystrobrevin, beta a)
- dusp6 (dual specificity phosphatase 6)
- efnb2a (ephrin B2a)
- egfl7 (EGF like domain multiple 7)
- elovl4b (ELOVL fatty acid elongase 4b)
- eng (endoglin)
- epas1b (endothelial PAS domain protein 1b)
- epha4a (eph receptor A4a)
- ephb4a (eph receptor B4a)
- ephb4b (eph receptor B4b)
- esama (endothelial cell adhesion molecule a)
- fbn3 (fibrillin 3)
- fezf2 (FEZ family zinc finger 2)
- fgfr2 (fibroblast growth factor receptor 2)
- flt1 (fms related receptor tyrosine kinase 1)
- fn1a (fibronectin 1a)
- foxc1a (forkhead box C1a)
- foxo4 (forkhead box O4)
- frem1b (Fras1 related extracellular matrix 1b)
- fus (FUS DNA/RNA binding protein)
- gas6 (growth arrest specific 6)
- gata4 (GATA binding protein 4)
- gata5 (GATA binding protein 5)
- gatd3l (glutamine amidotransferase class 1 domain containing 3, like)
- gsk3ba (glycogen synthase kinase 3 beta, genome duplicate a)
- guca1ab.1 (guanylate cyclase activator 1Ab.1)
- heg1 (heart development protein with EGF like domains 1)
- hmcn2 (hemicentin 2)
- hs3st3l (heparan sulfate (glucosamine) 3-O-sulfotransferase 3-like)
- hspb7 (heat shock protein family B (small) member 7)
- hspg2 (heparan sulfate proteoglycan 2)
- igf2b (insulin like growth factor 2b)
- il6st (interleukin 6 cytokine family signal transduce)
- inhbb (inhibin subunit beta B)
- inppl1a (inositol polyphosphate phosphatase like 1a)
- jam3b (junctional adhesion molecule 3b)
- kdm6ba (lysine demethylase 6Ba)
- kdr (kinase insert domain receptor (a type III receptor tyrosine kinase))
- kdrl (kinase insert domain receptor like)
- lamb1a (laminin subunit beta 1a)
- ldb3a (LIM domain binding 3a)
- macf1a (microtubule actin crosslinking factor 1a)
- mcamb (melanoma cell adhesion molecule b)
- mdka (midkine a)
- mef2ca (myocyte enhancer factor 2ca)
- meis1b (Meis homeobox 1 b)
- mical2a (microtubule associated monooxygenase, calponin and LIM domain containing 2a)
- mmp15b (matrix metallopeptidase 15b)
- myh10 (myosin, heavy chain 10, non-muscle)
- myo18aa (myosin XVIIIAa)
- myo18ab (myosin XVIIIA b)
- myo1cb (myosin Ic, paralog b)
- ndrg1b (N-myc downstream regulated 1b)
- ndrg4 (NDRG family member 4)
- net1 (neuroepithelial cell transforming 1)
- nme2a (NME/NM23 nucleoside diphosphate kinase 2a)
- notch1b (notch receptor 1b)
- notch3 (notch receptor 3)
- nppa (natriuretic peptide A)
- opn1lw1 (opsin 1 (cone pigments), long-wave-sensitive, 1)
- opn1lw2 (opsin 1 (cone pigments), long-wave-sensitive, 2)
- opn4.1 (opsin 4.1)
- pax6a (paired box 6a)
- pax6b (paired box 6b)
- pde6c (phosphodiesterase 6C, cGMP-specific, cone, alpha prime)
- plod1a (procollagen-lysine, 2-oxoglutarate 5-dioxygenase 1a)
- ppp2r3a (protein phosphatase 2, regulatory subunit B'', alpha)
- qkia (QKI, KH domain containing, RNA binding a)
- rbp3 (retinol binding protein 3)
- rho (rhodopsin)
- rhoua (ras homolog family member Ua)
- rock2a (rho-associated, coiled-coil containing protein kinase 2a)
- six3b (SIX homeobox 3b)
- slc6a9 (solute carrier family 6 member 9)
- sox18 (SRY-box transcription factor 18)
- sptan1 (spectrin alpha, non-erythrocytic 1)
- tbx20 (T-box transcription factor 20)
- tbx2b (T-box transcription factor 2b)
- tfap2a (transcription factor AP-2 alpha)
- tgfb3 (transforming growth factor, beta 3)
- tie1 (tyrosine kinase with immunoglobulin-like and EGF-like domains 1)
- tjp1a (tight junction protein 1a)
- tmem88a (transmembrane protein 88 a)
- tnnt2a (troponin T type 2a (cardiac))
- tpm4a (tropomyosin 4a)
- trpv4 (transient receptor potential cation channel, subfamily V, member 4)
- vclb (vinculin b)
- vgll4b (vestigial-like family member 4b)
- vsx1 (visual system homeobox 1 homolog, chx10-like)
- vsx2 (visual system homeobox 2)
- wwtr1 (WW domain containing transcription regulator 1)
- yap1 (Yes1 associated transcriptional regulator)
- zeb1b (zinc finger E-box binding homeobox 1b)
